# tRNA (cytidine(4)/adenine(4)-2'-O-ribose)-methyltransferase activity

Organism: Homo sapiens
Source: Gene Ontology annotations
Aspect: molecular function
Evidence codes: IEA electronic annotation

Catalysis of the reaction: cytidine(4) in tRNA + S-adenosyl-L-methionine = 2'-O-methylcytidine(4) in tRNA + S-adenosyl-L-homocysteine + H+. Acts on  cytidine(4) on tRNAPro and tRNAGly(GCC), and on adenosine(4) in tRNAHis.

Genes annotated directly (1):
- TRMT13 (tRNA methyltransferase 13): enables, IEA

Identifier: GO:0140386
Parent terms: is a tRNA (adenine) methyltransferase activity; is a tRNA (cytidine) methyltransferase activity
